Organism: Homo sapiens
Source: Enrichr library ARCHS4 TFs Coexp
Set type: genes whose expression correlates most with the named gene across public RNA-seq samples
Resource: http://amp.pharm.mssm.edu/archs4

Genes (299):
SALL3, WDR17, ARL6IP1, ARX, MAGI2, VANGL2, PFN2, ABCA1, VEZF1, CXXC4, KIAA0408, CENPV, DCLK2, SHPRH, SALL1, EGR1, BMPR1B, OPHN1, ALDH7A1, GSTA4, PLEKHA1, NPAS3, MATCAP2, OTX1, RP11-153I24.5,
ORC4, IPO9, ACVR2A, SANBR, ZNF730, PDZRN3, SLC1A3, ZNF738, TMEM178B, DYNC1I2, ID4, SCN1A, HDIP1, LMO1, ZBTB18, IFT74, MTSS1, SOX6, GPR173, SP8, SFT2D3, KLHL35, JAKMIP2, PHIP, CES5AP1,
ZNF608, CENPE, YPEL1, PIK3R3, NKAIN3, ZDHHC8BP, PCDHA10, ZNF532, NMNAT1, FAT3, MAP3K13, SPC25, ZNF625, AS3MT, POU3F4, CEP15, CNTNAP3P1, TSPAN11, DOCK7, TMSB15A, AQP6, ZNF627, RO60, ABI2, TRAPPC2,
ACBD7, CDH2, RP11-849F2.7, DCX, RUFY3, TMEM98, CCND2, ZFP14, SMAD2, SKA2, CFDP1, HCAR1, ZC2HC1A, SETBP1, PBX1, L3MBTL1, RSF1, SNTG1, NCAN, CEP41, RFX3, NHSL1, POU3F2, CBX5, GRIA3,
GAREM1, ANK2, KLHDC8A, TCF4, MAGED4B, CPT1C, NCOA6, GNG4, PTPRZ1, IGDCC3, SNCAIP, ETV1, CNTFR, JAM2, LRRC49, ZNF117, SERF1A, ZNF43, KIAA1549, PAQR3, DRAXIN, DAAM1, MARCKS, CTB-51E13.1, BEX3,
SRGAP3, RPAIN, CNPY1, DACH1, MATR3, STMN1, RP11-10G12.2, TMEM108, TCF12, RFTN2, KLHL23, ARID4B, SRSF12, MPPED2, DPYSL5, DDX50P1, ZFHX4, ARHGAP21, SMAD9, AASS, PDS5B, ZNF681, IFT22, IFT81, U2AF1,
ITGB8, ROBO2, PTCH1, CA14, IGDCC4, NOVA1, PDCL, ZNF431, BPTF, SBF2, SNRPGP10, CSRP2, GTF2IP1, SULT1C2, EPHB2, WT1, ZNF570, GJC1, MAP6, DHX36, PTPRD, ELAVL4, FBXO16, TIA1, MARCKSL1,
CTD-2372A4.1, FARP1, IGSF11, CDKL5, ZNRF3, DCLRE1C, LMX1A, FAM110B, SOX1, PHYHIPL, FZD3, CRB1, TUBA1A, SKIDA1, KLF2P2, MAGI3, PSPN, BAZ2B, FNBP1L, SCN3A, NSUN6, SLC35F1, CEP95, TCEAL7, SLC51A,
DENND5B, SRP14, SRGAP2C, FOXB1, KIF21A, ZNF90P3, LRCH2, FAM171B, MTATP8P2, ACYP1, GPR137C, AP000349.1, FOXG1, SLC10A4, SUMO2, FGD4, MAP1B, MAGI1, KLHL42, STOX2, CHD7, SRGAP2B, ZNF704, CCDC88A, RP5-1049N15.2,
ZNF462, REV3L, ZNF234, SOX21, AFDN, SOX9, AP000349.2, WNK3, ST18, PTBP2, ZNF714, PGAP1, ARMC10, ARL17B, MAP2, LSAMP, MID1, BOLA2P3, DYNC2LI1, NPFFR1, CMC2, CHRNA7, NREP, DPYSL2, RCN2,
FOXA2, SRGAP1, GLCCI1, PPP4R4, TNRC6B, ILDR2, RANBP17, MORF4L1, ZNF334, NEDD4L, AUTS2, SRSF3, ARK2C, ZNF286A, PAK3, ATRX, UGGT2, MYEF2, RND2, ZNF197, NUDT10, PON2, DMRTA2, PTPRN2, RNFT2,
KANSL1L, KIAA1958, TMSB15B, WSB1, POU5F2, ADNP, SNRPB2, SOX2, RFX4, TTC3, CETN3, MROH8, RMI1, TSPAN6, NFIA, INSM1, POU3F3, TRIM2, MTX3, TENM4, HACD3, SOX11, ZNF766, MSANTD3-TMEFF1

Gene set: TOX3 human tf ARCHS4 coexpression
